Disease: SHOX-related short stature
Species: Saccharomyces cerevisiae S288C
Database: Alliance of Genome Resources disease annotations
Description: A bone development disease characterized by height below the third percentile for chronological age that has material basis in mutation in the SHOX gene or the SHOXY gene on chromosomes Xp22.33 and Yp11.2, respectively.
Identifier: DOID:0112120
Synonyms: idiopathic familial short stature; ISS
Parent terms: is a monogenic disease; is a bone development disease; is a Growth Disorders
Evidence codes: IEA electronic annotation

Associated genes (1):
- YHP1 (Yhp1p): implicated via orthology, IEA based on SHOX (Hsa)
